# copper ion transport

Organism: Gallus gallus
Source: Gene Ontology annotations
Aspect: biological process
Evidence codes: IEA electronic annotation

The directed movement of copper (Cu) ions into, out of or within a cell, or between cells, by means of some agent such as a transporter or pore.

Genes annotated directly: involved in, IEA (5):
SLC30A1, ATP7A, ATP7B, SLC31A1, SLC11A2

Further genes annotated to more specific terms (6):
SLC46A3 SLC39A11 SLC31A2 STEAP3 STEAP4 STEAP2

Identifier: GO:0006825
Parent terms: is a transition metal ion transport
Child terms with annotated genes: copper ion import (6); copper ion transmembrane transport (7)
